# ZNF10 (zinc finger protein 10)

Organism: Homo sapiens
Source: ChEA3 tissue library, pancreas
Content: genes co-expressed with the factor in samples of this tissue

Co-expressed genes (299):
SCG5, HECTD2, ABCA5, GRIA2, GPRASP1, STXBP5L, BTBD8, STX12, SERINC1, RGPD6, KLKB1, RUFY3, RNF180, GPRASP2, FAM171B, DDX24, GNPDA2, PNPLA8, HMGCLL1, GDAP1, KBTBD6, CPE, OTOGL, TMEM196, HFM1,
CCDC181, EAF1, ICA1L, DNAJB14, TMEM59, MSANTD4, UBE2W, ZDHHC17, MICU3, NAP1L2, KIF5C, EPM2AIP1, TENT5A, CDS2, EFL1P1, TRIM23, SLC71A1, TCP11X2, SAXO2, SESN1, SARAF, SUCO, ZNF136, VWDE, DYNC1I1,
SYT4, NAPB, EML5, ZNF23, HCFC2, C9orf72, ZNF25, TMX4, VWC2L, FBXO33, CPEB3, DNAJC27, MAP9, SRSF5, TUSC3, ABHD13, ATRNL1, GXYLT1P3, TTC8, RANBP6, CLGN, PAM, RADX, KIAA0408, RAB39A,
METTL14, ZNF570, OGDHL, OTUD3, KIF3A, PITHD1, RGS22, RETREG1, FMN2, ENPP2, LIG4, SLC4A10, C22orf42, DOP1A, COG3, LHFPL4, CASD1, NAP1L3, CAMKK1, SCAMP1, SH3GL2, RWDD2A, MAP3K15, ZFP37, HAPSTR1,
BTBD3, ZNF24, PRMT9, CERKL, PEBP1, TPD52, DYNLT3, ARMC2, ADGRV1, CYLD, ACTL6B, CPQ, FGF9, MYEF2, OSCP1, FAXC, HSPA13, TMCC3, FSD1L, ZNF540, IL6R, MAPK10, CLK1, ASB9, SCG2,
THAP9, GRIA4, ARPP19, TRPC1, SNRPN, CAPN7, NAP1L5, TSPYL2, FOXP2, SLC22A15, OXGR1, SGMS2, TDRD9, QPCT, TMEM179, TVP23B, SLC25A27, SNX13, JAKMIP2, MTMR6, UBR3, ZNF140, GXYLT1P4, IFT88, UBL3,
SSTR1, STXBP5, CELF6, GALNT8, DLG2, ZNF658, PJA2, TMEM200A, SCG3, RAB30, NOL4, FBXO30, LRRTM3, TMEM167B, ANKRD49, HOOK1, ZNF596, TERF2IP, RAB33B, USP16, SDC2, GLRA3, RAB21, SNIP1, SCGN,
NBEA, SERPINI1, SLC35G2, SNAP25, RCAN3, PCDH17, SGSM1, CHN1, GPRASP3, KCNMB2, CCNC, PDE8B, GPR158, HS6ST3, PFKFB2, CALM1, PALS2, RP11-1415C14.4, SLC30A9, GAS2, VAMP4, PTBP2, WI2-1896O14.1, KLHDC10, UBXN10,
MOAP1, ANKRD34C, ZNF709, UNC79, SP4, ENPP4, UBE3A, SEMA6D, MTMR9, MTUS2, NECAP1, ANKRD42, CADM1, RCAN2, ERO1B, DDIT3, TAPT1, FAM135A, MON2, SULT4A1, CRY1, LONRF2, PAK3, RRM2B, HSF2,
MARCHF7, RAB39B, C1GALT1, TOGARAM1, ZNF502, GC, PGGT1B, DMXL1, AC026369.1, MYNN, KCNG3, RANBP2, ZNF304, SPATA7, CGRRF1, NKIRAS1, ZDHHC21, SLC18A2, CPEB4, NLGN1, IGSF11, MYT1, SLC25A46, FEM1B, CIPC,
ARMCX4, SNAP91, LINGO2, RP11-368J21.3, SAMD8, CNTN5, FAM13C, DDHD2, DOCK3, AL022397.1, SCN2A, RSBN1, ASNSD1, ELOVL4, EPB41L3, CH17-64J14.4, MRAP2, TTBK2, EID1, ZHX1, NPAS3, KIF21A, SLC4A8, PHYHIPL, MATCAP2,
GHITM, EXOC8, ZBTB6, PRPF39, TAF7, PPP1CB, SLC2A13, GPD1, ANKRA2, KLHL28, ZDBF2, ZNF420, NECAB2, AF011889.5, LZTFL1, ELAVL4, APH1B, LIN7C, TMEM65, C14orf132, RAB3C, FAR2P2, AP5M1, MIER3
